Organism: Danio rerio
Source: ZFIN single-gene phenotypes, by affected structure or process
Aspect: biological process

Genes whose perturbation gives this phenotype (1):
- atp6v1aa (ATPase H+ transporting V1 subunit Aa): (increased occurrence) WT + MO1-atp6v1aa ZDB-PUB-191220-6

Phenotype: chloride transmembrane transport
The process in which chloride is transported across a membrane.
Identifier: GO:1902476
Parent terms: is a chloride transport; is a monoatomic anion transmembrane transport
